Organism: Homo sapiens
Source: Rat Genome Database disease ontology annotations
Evidence codes: IAGP association of genotype and phenotype

Genes annotated directly (1):
- ALDH18A1 (aldehyde dehydrogenase 18 family member A1): IAGP from ClinVar; IAGP from OMIM; IAGP from ClinVar PMID:11092761; 10 more

Disease: autosomal dominant cutis laxa 3
An autosomal dominant cutis laxa characterized by thin skin with visible veins and wrinkles, cataract or corneal clouding, clenched fingers, pre- and postnatal growth retardation, moderate intellectual disability, and a combination of muscle hypotonia with brisk muscle reflexes that has material basis in heterozygous mutation in the ALDH18A1 gene on chromosome 10q24.
Identifier: DOID:0070131
Synonyms: ADCL3
Parent terms: is a autosomal dominant cutis laxa
